BIN2 (Homo sapiens): relations recorded in curated interaction databases

BIN2 interacts with AMPH (IntAct/BioGRID) [PMID 28514442, 33961781]; APPBP2 (IntAct/BioGRID) [PMID 32296183]; BIN1 (IntAct/BioGRID) [PMID 10903846, 28514442, 33961781]; EFEMP1 (IntAct/BioGRID) [PMID 28514442, 33961781]; KIF1B (IntAct/BioGRID) [PMID 28514442, 33961781]; POT1 (IntAct/BioGRID) [PMID 21044950]; STK3 (BioGRID) [PMID 35476518]; TERF1 (IntAct/BioGRID) [PMID 21044950]; TINF2 (IntAct/BioGRID) [PMID 21044950].